Organism: Homo sapiens
Source: Enrichr library GTEx Tissues V8 2023
Set type: genes expressed above or below average in a tissue or tissue sample
Resource: https://gtexportal.org/home/

Up-regulated or higher (100):
TLR10 IRF4 IFIH1 TRAF1 CD86 TIFA FAM111B HVCN1 EAF2 CLEC17A PMAIP1 PIK3R6 CCR7 SCIMP CPOX RUMY2 B3GNT2 HLA-DQA1 PTPN22 APOBEC3H SLAMF7 CD226 CD79A LPXN ATAD5
IL4I1 BTLA IKZF2 WDFY4 LGALS14 TNFRSF13B CD70 BLNK IL21R GPR15 NEK6 FCER2 LTA PI4K2B FCRLA CD80 CD274 EDEM1 P2RY10 ZNF318 TSPAN33 OAS2 TNFRSF17 PIF1 RAD54B
LY75 PAX5 WNT10A CD40 NFKBIE OAS3 STAP1 APOBEC3G MS4A1 MCM2 TTF2 GCSAM MX1 CCL3L3 RUMY4 STAT1 ZC3H12D BFSP2 TLR7 MAP4K1 CLNK NEUROG2 SLAMF6 AICDA BATF
SPN ANGPTL6 TMSB15B SLAMF1 CCNI2 CD48 IRF5 PNOC TNFSF11 POU2AF1 TNF SPIB FSBP TEC IFI44L SEMA7A GNGT2 EBI3 MCOLN2 TNFSF9 ENTPD1 MYL12BP2 IFNA2 SIT1 TNFRSF8

Gene set: Cells - EBV-transformed Lymphocytes Male 50-59
